larval lateral VNC glial cell
Drosophila melanogaster, Alliance of Genome Resources curated wild-type expression

Larval glial cell that derives from the embryonic lateral cord.

Identifier: FBbt:00005673
Synonyms: lateral cord glia
Parent terms: is a glial cell
Child terms with annotated genes: larval lateral VNC surface glial cell (50)

Genes expressed here (151):
- Acf: (embryonic stage 12, RNA in situ); (embryonic stage 11, RNA in situ)
- Acn: (embryonic stage 12, RNA in situ); (embryonic stage 11, RNA in situ)
- AhcyL1: (embryonic stage 14, RNA in situ); (embryonic stage 15, RNA in situ); 2 more
- alpha-Spec: (embryonic stage 14, RNA in situ); (embryonic stage 13, RNA in situ); 2 more
- Ama: (embryonic stage 12, RNA in situ); (embryonic stage 11, RNA in situ)
- Antp: (embryonic stage 12, RNA in situ); (embryonic stage 16, RNA in situ); 4 more
- asp: (embryonic stage 16, RNA in situ); (embryonic stage 15, RNA in situ); 2 more
- Atu: (embryonic stage 11, RNA in situ); (embryonic stage 12, RNA in situ)
- Bap111: (embryonic stage 12, RNA in situ); (embryonic stage 11, RNA in situ)
- barr: (embryonic stage 11, RNA in situ); (embryonic stage 12, RNA in situ)
- brat: (embryonic stage 11, RNA in situ); (embryonic stage 12, RNA in situ)
- Brd7-9: (embryonic stage 11, RNA in situ); (embryonic stage 12, RNA in situ)
- Bub3: (embryonic stage 12, RNA in situ); (embryonic stage 11, RNA in situ)
- cac: (embryonic stage 14, RNA in situ); (embryonic stage 16, RNA in situ); 2 more
- cas: (embryonic stage 13, RNA in situ); (embryonic stage 15, RNA in situ); 4 more
- CASK: (embryonic stage 11, RNA in situ); (embryonic stage 14, RNA in situ); 4 more
- CG11122 (uncharacterized protein): (embryonic stage 11, RNA in situ); (embryonic stage 12, RNA in situ)
- CG13912 (uncharacterized protein): (embryonic stage 11, RNA in situ); (embryonic stage 12, RNA in situ)
- CG14042: (embryonic stage 11, RNA in situ); (embryonic stage 13, RNA in situ); 4 more
- CG15765: (embryonic stage 16, RNA in situ); (embryonic stage 15, RNA in situ); 2 more
- CG18599: (embryonic stage 15, RNA in situ); (embryonic stage 14, RNA in situ); 2 more
- CG31122: (embryonic stage 12, RNA in situ); (embryonic stage 11, RNA in situ)
- CG31365: (embryonic stage 11, RNA in situ); (embryonic stage 12, RNA in situ)
- CG3168: (embryonic stage 14, RNA in situ); (embryonic stage 13, RNA in situ); 2 more
- CG32204 (uncharacterized protein): (embryonic stage 13, RNA in situ); (embryonic stage 16, RNA in situ); 2 more
- CG3408: (embryonic stage 11, RNA in situ); (embryonic stage 12, RNA in situ)
- CG3618: (embryonic stage 13, RNA in situ); (embryonic stage 16, RNA in situ); 2 more
- CG3847: (embryonic stage 12, RNA in situ); (embryonic stage 11, RNA in situ)
- CG42724: (embryonic stage 11, RNA in situ); (embryonic stage 12, RNA in situ)
- CG42748: (embryonic stage 11, RNA in situ); (embryonic stage 12, RNA in situ)
- CG43066: (embryonic stage 15, RNA in situ); (embryonic stage 14, RNA in situ); 2 more
- CG4854: (embryonic stage 16, RNA in situ); (embryonic stage 13, RNA in situ); 2 more
- CG5149: (embryonic stage 16, RNA in situ); (embryonic stage 14, RNA in situ); 2 more
- CG6225: (embryonic stage 16, RNA in situ); (embryonic stage 15, RNA in situ); 2 more
- CG6693 (uncharacterized protein): (embryonic stage 11, RNA in situ); (embryonic stage 12, RNA in situ)
- CG6791: (embryonic stage 12, RNA in situ); (embryonic stage 16, RNA in situ); 4 more
- CG7379: (embryonic stage 12, RNA in situ); (embryonic stage 11, RNA in situ)
- CG9588: (embryonic stage 11, RNA in situ); (embryonic stage 12, RNA in situ)
- chn: (embryonic stage 12, RNA in situ); (embryonic stage 11, RNA in situ)
- Ctr9: (embryonic stage 11, RNA in situ); (embryonic stage 12, RNA in situ)
- CycE: (embryonic stage 12, RNA in situ); (embryonic stage 13, RNA in situ); 4 more
- D: (embryonic stage 12, RNA in situ); (embryonic stage 11, RNA in situ)
- dac: (embryonic stage 14, RNA in situ); (embryonic stage 16, RNA in situ); 2 more
- dbo: (embryonic stage 13, RNA in situ); (embryonic stage 12, RNA in situ); 4 more
- Delta: (embryonic stage 11, RNA in situ); (embryonic stage 12, RNA in situ)
- DIP-beta: (embryonic stage 15, RNA in situ); (embryonic stage 13, RNA in situ); 2 more
- dpa: (embryonic stage 11, RNA in situ); (embryonic stage 12, RNA in situ); 4 more
- dpn: (embryonic stage 11, RNA in situ); (embryonic stage 13, RNA in situ); 4 more
- dpr18: (embryonic stage 13, RNA in situ); (embryonic stage 14, RNA in situ); 2 more
- Ets65A: (embryonic stage 16, RNA in situ); (embryonic stage 13, RNA in situ); 2 more
- feo: (embryonic stage 14, RNA in situ); (embryonic stage 13, RNA in situ); 2 more
- fkh: (embryonic stage 11, RNA in situ); (embryonic stage 12, RNA in situ)
- fng (fringe): (embryonic stage 16, RNA in situ); (embryonic stage 14, RNA in situ); 2 more
- Fur1 (Furin 1): (embryonic stage 13, RNA in situ); (embryonic stage 16, RNA in situ); 2 more
- gb: (embryonic stage 14, RNA in situ); (embryonic stage 16, RNA in situ); 2 more
- Gcn5 (Gcn5 acetyltransferase): (embryonic stage 12, RNA in situ); (embryonic stage 11, RNA in situ)
- Gcna: (embryonic stage 11, RNA in situ); (embryonic stage 12, RNA in situ)
- Gdi: (embryonic stage 12, RNA in situ); (embryonic stage 11, RNA in situ)
- GluRIA: (embryonic stage 16, RNA in situ); (embryonic stage 15, RNA in situ); 2 more
- Gnf1: (embryonic stage 11, RNA in situ); (embryonic stage 12, RNA in situ)
- Gs2: (embryonic stage 14, RNA in situ); (embryonic stage 16, RNA in situ); 2 more
- hb: (embryonic stage 12, RNA in situ); (embryonic stage 11, RNA in situ)
- hd: (embryonic stage 11, RNA in situ); (embryonic stage 12, RNA in situ)
- heph: (embryonic stage 15, RNA in situ); (embryonic stage 13, RNA in situ); 2 more
- HGTX: (embryonic stage 14, RNA in situ); (embryonic stage 16, RNA in situ); 2 more
- homer: (embryonic stage 12, RNA in situ); (embryonic stage 11, RNA in situ)
- Hsp27 (Heat shock protein 27): (embryonic stage 11, RNA in situ); (embryonic stage 12, RNA in situ)
- ImpL2: (embryonic stage 12, RNA in situ); (embryonic stage 11, RNA in situ)
- Klp61F: (embryonic stage 11, RNA in situ); (embryonic stage 12, RNA in situ)
- kn: (embryonic stage 14, RNA in situ); (embryonic stage 12, RNA in situ); 4 more
- kuk: (embryonic stage 11, RNA in situ); (embryonic stage 12, RNA in situ)
- l(3)neo38 (lethal (3) neo38): (embryonic stage 11, RNA in situ); (embryonic stage 12, RNA in situ)
- Lcch3: (embryonic stage 14, RNA in situ); (embryonic stage 16, RNA in situ); 2 more
- Lim3: (embryonic stage 15, RNA in situ); (embryonic stage 14, RNA in situ); 2 more
- Lmx1a: (embryonic stage 16, RNA in situ); (embryonic stage 13, RNA in situ); 4 more
- loco: (embryonic stage 13, in situ reporter) PMID:10704844; (embryonic stage 17, in situ reporter) PMID:10704844; 6 more
- loqs: (embryonic stage 11, RNA in situ); (embryonic stage 12, RNA in situ)
- Lpin: (embryonic stage 12, RNA in situ); (embryonic stage 11, RNA in situ)
- M1BP: (embryonic stage 12, RNA in situ); (embryonic stage 11, RNA in situ)
- Map60: (embryonic stage 11, RNA in situ); (embryonic stage 12, RNA in situ)
- Mcm3: (embryonic stage 11, RNA in situ); (embryonic stage 12, RNA in situ)
- Mdr65: (embryonic stage 13, RNA in situ); (embryonic stage 14, RNA in situ); 2 more
- mei-38: (embryonic stage 11, RNA in situ); (embryonic stage 12, RNA in situ)
- metro: (embryonic stage 12, RNA in situ); (embryonic stage 11, RNA in situ)
- Mink: (embryonic stage 12, RNA in situ); (embryonic stage 13, RNA in situ); 4 more
- miple1: (embryonic stage 11, RNA in situ); (embryonic stage 16, RNA in situ); 4 more
- mira: (embryonic stage 13, RNA in situ); (embryonic stage 11, RNA in situ); 4 more
- moody: (embryonic stage 14, RNA in situ); (embryonic stage 16, RNA in situ); 2 more
- mor: (embryonic stage 12, RNA in situ); (embryonic stage 11, RNA in situ)
- msps (mini spindles): (embryonic stage 12, RNA in situ); (embryonic stage 11, RNA in situ)
- naz: (embryonic stage 16, RNA in situ); (embryonic stage 14, RNA in situ); 2 more
- Nep4: (embryonic stage 13, RNA in situ); (embryonic stage 15, RNA in situ); 2 more
- nerfin-1: (embryonic stage 12, RNA in situ); (embryonic stage 11, RNA in situ)
- NetB: (embryonic stage 13, RNA in situ); (embryonic stage 11, RNA in situ); 4 more
- neur: (embryonic stage 12, RNA in situ); (embryonic stage 11, RNA in situ)
- Nhe2 (Na[+]/H[+] hydrogen exchanger 2): (embryonic stage 11, RNA in situ); (embryonic stage 12, RNA in situ)
- Nmdar1: (embryonic stage 16, RNA in situ); (embryonic stage 15, RNA in situ); 2 more
- nolo (no long nerve cord): (embryonic stage 16, RNA in situ); (embryonic stage 14, RNA in situ); 2 more
- Nos: (embryonic stage 15, RNA in situ); (embryonic stage 14, RNA in situ); 2 more
- oaf: (embryonic stage 16, RNA in situ); (embryonic stage 13, RNA in situ); 2 more
- Oli: (embryonic stage 12, RNA in situ); (embryonic stage 11, RNA in situ)
- pita: (embryonic stage 15, RNA in situ); (embryonic stage 13, RNA in situ); 4 more
- Pitslre: (embryonic stage 11, RNA in situ); (embryonic stage 12, RNA in situ)
- Poc1: (embryonic stage 12, RNA in situ); (embryonic stage 11, RNA in situ)
- pod1: (embryonic stage 12, RNA in situ); (embryonic stage 11, RNA in situ)
- PpD5: (embryonic stage 16, RNA in situ); (embryonic stage 13, RNA in situ); 2 more
- pros: (embryonic stage 16, RNA in situ); (embryonic stage 15, RNA in situ); 4 more
- Prp40: (embryonic stage 11, RNA in situ); (embryonic stage 12, RNA in situ)
- Ptp69D: (embryonic stage 11, RNA in situ); (embryonic stage 16, RNA in situ); 4 more
- Ptx1: (embryonic stage 15, RNA in situ); (embryonic stage 16, RNA in situ); 2 more
- Ran: (embryonic stage 12, RNA in situ); (embryonic stage 11, RNA in situ)
- RanGAP: (embryonic stage 11, RNA in situ); (embryonic stage 12, RNA in situ)
- rau: (embryonic stage 13, RNA in situ); (embryonic stage 16, RNA in situ); 2 more
- repo: (embryonic stage 12, RNA in situ); (embryonic stage 11, RNA in situ)
- retn (retained): (embryonic stage 16, immunohistochemistry) PMID:12141428; (embryonic stage 15, immunohistochemistry) PMID:12141428
- rg: (embryonic stage 14, RNA in situ); (embryonic stage 15, RNA in situ); 2 more
- RhoGAP71E: (embryonic stage 11, RNA in situ); (embryonic stage 12, RNA in situ)
- RhoGEF4: (embryonic stage 11, RNA in situ); (embryonic stage 12, RNA in situ)
- rngo: (embryonic stage 11, RNA in situ); (embryonic stage 12, RNA in situ)
- RnrL: (embryonic stage 12, RNA in situ); (embryonic stage 15, RNA in situ); 4 more
- rump: (embryonic stage 11, RNA in situ); (embryonic stage 12, RNA in situ)
- salr: (embryonic stage 14, RNA in situ); (embryonic stage 15, RNA in situ); 2 more
- scra: (embryonic stage 12, RNA in situ); (embryonic stage 11, RNA in situ)
- Set8: (embryonic stage 11, RNA in situ); (embryonic stage 12, RNA in situ)
- Sf3b6: (embryonic stage 11, RNA in situ); (embryonic stage 12, RNA in situ)
- siz (schizo): (embryonic stage 11, RNA in situ); (embryonic stage 12, RNA in situ)
- skl: (embryonic stage 13, RNA in situ); (embryonic stage 14, RNA in situ); 4 more
- Slbp: (embryonic stage 12, RNA in situ); (embryonic stage 11, RNA in situ)
- SMC2: (embryonic stage 12, RNA in situ); (embryonic stage 11, RNA in situ)
- Smg5: (embryonic stage 11, RNA in situ); (embryonic stage 12, RNA in situ)
- sna: (embryonic stage 11, RNA in situ); (embryonic stage 12, RNA in situ)
- SoxN: (embryonic stage 11, RNA in situ); (embryonic stage 12, RNA in situ)
- SP555: (embryonic stage 14, RNA in situ); (embryonic stage 13, RNA in situ); 4 more
- Sulf1: (embryonic stage 11, RNA in situ); (embryonic stage 12, RNA in situ)
- tim: (embryonic stage 14, RNA in situ); (embryonic stage 16, RNA in situ); 2 more
- timeout: (embryonic stage 12, RNA in situ); (embryonic stage 11, RNA in situ)
- Tmx3: (embryonic stage 11, RNA in situ); (embryonic stage 12, RNA in situ)
- TP53INP: (embryonic stage 12, RNA in situ); (embryonic stage 11, RNA in situ)
- Traf4: (embryonic stage 12, RNA in situ); (embryonic stage 11, RNA in situ)
- Trax: (embryonic stage 11, RNA in situ); (embryonic stage 12, RNA in situ)
- trol: (embryonic stage 13, RNA in situ); (embryonic stage 14, RNA in situ); 2 more
- Ts: (embryonic stage 11, RNA in situ); (embryonic stage 12, RNA in situ)
- tup: (embryonic stage 16, RNA in situ); (embryonic stage 14, RNA in situ); 2 more
- twz: (embryonic stage 13, RNA in situ); (embryonic stage 14, RNA in situ); 2 more
- Uba1: (embryonic stage 12, RNA in situ); (embryonic stage 11, RNA in situ)
- wech: (embryonic stage 11, RNA in situ); (embryonic stage 12, RNA in situ)
- WRNexo: (embryonic stage 13, RNA in situ); (embryonic stage 11, RNA in situ); 4 more
- x16: (embryonic stage 12, RNA in situ); (embryonic stage 11, RNA in situ)
- ZAP3 (ZAP3): (embryonic stage 11, RNA in situ); (embryonic stage 12, RNA in situ)
- zfh1: (embryonic stage 15, RNA in situ); (embryonic stage 12, RNA in situ); 4 more
- zld: (embryonic stage 12, RNA in situ); (embryonic stage 11, RNA in situ)

Further genes annotated to more specific terms (36):
- babos (babos)
- BEAF-32 (Boundary element-associated factor of 32kD)
- CG10359 (uncharacterized protein)
- CG10702 (uncharacterized protein)
- CG11426 (uncharacterized protein)
- CG11670 (uncharacterized protein)
- CG11902 (uncharacterized protein)
- CG12702 (uncharacterized protein)
- CG18417 (uncharacterized protein)
- CG31221 (uncharacterized protein)
- CG5080 (uncharacterized protein)
- CG6126 (uncharacterized protein)
- CG8142 (uncharacterized protein)
- CycB3 (Cyclin B3)
- dUTPase (Deoxyuridine triphosphatase)
- E2f1 (E2F transcription factor 1)
- fzy (fizzy)
- Galphai (G protein alpha subunit i)
- geminin (geminin)
- Gli (Gliotactin)
- insv (insensitive)
- kcc (kazachoc)
- Klp67A (Kinesin-like protein at 67A)
- mars (mars)
- Mcm5 (Minichromosome maintenance 5)
- MFS3 (Major Facilitator Superfamily Transporter 3)
- nrv2 (nervana 2)
- Orc2 (Origin recognition complex subunit 2)
- prc (pericardin)
- Rcc1 (Regulator of chromosome condensation 1)
- RnrS (Ribonucleoside diphosphate reductase small subunit)
- Rrp1 (Recombination repair protein 1)
- su(Hw) (suppressor of Hairy wing)
- toy (twin of eyeless)
- Treh (Trehalase)
- unpg (unplugged)
